Organism: Homo sapiens
Source: DIANA-TarBase v9

Targets supported by HITS-CLIP (188):
ACTN2 ADD3 AFF1 AGBL4 AGO3 AK1 AKAP12 AKAP6 AKAP9 ANO1 APBA1 APOLD1 ARF6 ARHGEF12 ARHGEF17 ARHGEF37 ATP6V1A BDP1 BUD31 C2CD2 C5orf15 CBR1 CBX8 CCDC30 CCDC91
CCNL1 CDK12 CHCHD4 CHD6 CHD9 CLVS2 CNST CRACD CREBBP CRY2 CRYZL1 CTNND1 CYFIP2 DAB2IP DAPK2 DCAF13 DDX46 DDX47 DEPTOR DLG2 DNM3 DSEL DST ENOPH1 ERCC6L2
ETS2 EXOC6B FAM135B FAM169A FAT3 FHL1 FTSJ3 GALNT13 GAREM1 GARS1 GATD1 GDI2 GDPGP1 GIGYF1 GIT2 GRIA4 GSPT1 GTF2H1 HABP4 HIPK3 HSP90AB1 HSPA4 HUWE1 IGF2R ING2
JADE1 JMJD6 KCND2 KCNN3 KDM5C KDM7A KHDRBS2 KIAA0586 KIAA1549L KLF9 LEO1 LIPA LPGAT1 LRRC49 LSM14B MAEA MAGI1 MAP4K5 MAPKBP1 MARK1 MCCC1 MFF MFN2 MLLT10 MMP14
NECTIN3 NEXMIF NOP58 NR3C2 NRXN1 NRXN3 OLA1 OSBPL10 PANK2 PCF11 PDCD6IP PHKB PHLDB1 PHYHIPL PPM1A PPP1R10 PRUNE2 PTPRA PTPRD PTPRK PTPRZ1 QSER1 RAB12 RAI1 RIMS2
ROCK1 RPL13A RPL8 SAC3D1 SBNO1 SCAI SCAMP1 SCN1A SEC23IP SEPTIN6 SKIL SLC16A2 SLC2A13 SLC38A3 SLC45A3 SLC4A1AP SMC6 SOX5 SSR2 ST6GALNAC6-1 STMN4 STRN4 SUPT16H SUPT6H SWAP70
SYF2 SYNE1 SYNJ2 SYT1 TBC1D15 TCERG1 TENM1 TIMM17A TIMM22 TMEM132B TMEM165 TMEM33 TMX2-CTNND1 TOGARAM1 TOM1L2 TOP1 TRIM23 TSC1 TTL UBE4A UBR5 UGCG UPF3B USP24 USP25
USP54 VAMP7 VPS37A VPS41 WDR48 XPO7 XPR1 YEATS2 YPEL5 ZFC3H1 ZHX3 ZNF142 ZNF608

Targets supported by qCLASH (2):
MAP2K3, SFPQ

microRNA: hsa-miR-3059-5p
